Pathway: tRNA splicing
Species: Mus musculus
Database: MouseCyc, ConsensusPathDB

Genes (3):
Trpt1, Tsen2, Tsen34
